ARB2A (Homo sapiens): relations recorded in curated interaction databases

ARB2A interacts with ATP5F1D (IntAct/BioGRID) [PMID 28514442, 33961781]; CHAF1B (BioGRID) [PMID 33961781]; CUL3 (BioGRID) [PMID 35563538]; DEFB1 (IntAct/BioGRID) [PMID 28514442, 33961781]; DHX34 (BioGRID) [PMID 33961781]; DNAJB9 (BioGRID) [PMID 33961781]; DYNLL1 (IntAct/BioGRID) [PMID 20360068, 33961781, 35271311]; DYNLL2 (BioGRID) [PMID 33961781]; ELAVL1 (BioGRID) [PMID 19322201]; FBXO38 (BioGRID) [PMID 30804394, 35813202]; FGL1 (IntAct/BioGRID) [PMID 26186194, 28514442, 33961781]; KIR3DL2 (IntAct/BioGRID) [PMID 28514442, 33961781]; MESD (IntAct/BioGRID) [PMID 32296183]; METTL14 (IntAct/BioGRID) [PMID 29507755]; RBX1 (BioGRID) [PMID 33961781]; SKP1 (IntAct/BioGRID) [PMID 27705803, 33961781]; SMU1 (BioGRID) [PMID 26344197]; STYX (IntAct/BioGRID) [PMID 27880917, 28007894]; TANK (BioGRID) [PMID 33961781]; TAOK2 (IntAct/BioGRID) [PMID 32707033]; TTC9C (BioGRID) [PMID 33961781]; ZNF331 (IntAct/BioGRID) [PMID 28514442, 33961781]; ZXDB (BioGRID) [PMID 33961781].